eosinophilic chronic rhinosinusitis
Homo sapiens, Rat Genome Database disease ontology annotations

This disease is a type of chronic inflammation of the nasal passages and sinuses characterized by the presence of high levels of eosinophils, white blood cells that play a role in allergic reactions.

Identifier: DOID:9009382
Synonyms: ECRS
Parent terms: is a Chronic Rhinosinusitis
Evidence codes: IAGP association of genotype and phenotype; IEP expression pattern; ISO sequence orthology

Genes annotated directly (5):
- SPINK5 (serine peptidase inhibitor Kazal type 5): IEP PMID:27779422; ISO PMID:27779422
- TSLP (thymic stromal lymphopoietin): IEP PMID:26095319
- CRLF2 (cytokine receptor like factor 2): IEP PMID:26095319
- GLCCI1 (glucocorticoid induced 1): treatment, IAGP PMID:30256538
- CSTA (cystatin A): IEP PMID:27779422; ISO PMID:27779422
